viral assembly compartment
Homo sapiens, Harmonizome dataset COMPARTMENTS Text-mining Protein Localization Evidence Scores

A membrane-bounded compartment that forms in the cytoplasm of virus-infected cells, in which virus assembly takes place. (Gene Ontology, GO_0072516)

Set type: cellular component
Association: protein-cellular component associations from automated text-mining of biomedical literature
Measurement: association by text-mining

Genes (27):
RAB5C, GGPS1, STRBP, CHMP1A, GNS, BICD1, CHMP6, CD9, CHMP2A, PDSS1, CHMP4A, RAB11A, DCTN2, MX1, VAMP3, VPS4A, SNAP23, TSG101, CD55, P4HB, FURIN, EEA1, CD63, XPO1, ATP12A,
ATP4A, HSPD1
